# protein serine/threonine kinase activity

Organism: Xenopus tropicalis
Source: Gene Ontology annotations
Aspect: molecular function
Evidence codes: IBA biological aspect of ancestor; IEA electronic annotation; ISS sequence or structural similarity; TAS traceable author statement

Catalysis of the reactions: ATP + protein serine = ADP + protein serine phosphate, and ATP + protein threonine = ADP + protein threonine phosphate.

Genes annotated directly (7):
- plk4 (polo like kinase 4): enables, ISS
- plk1 (polo like kinase 1): enables, ISS; IBA
- melk (maternal embryonic leucine zipper kinase): enables, IEA; ISS; IBA
- cdk9 (cyclin-dependent kinase 9): enables, ISS
- csnk1g1 (casein kinase 1 gamma 1): enables, TAS; IEA; IBA
- nlk.2 (nemo-like kinase, gene 2): enables, ISS; IEA; IBA
- dyrk1a (dual specificity tyrosine-(Y)-phosphorylation regulated kinase 1A): enables, ISS; IBA

Genes annotated directly: enables, IEA; IBA (251):
LOC100495168, prkce, LOC101730464, pkn2, vrk3, stk11, LOC116410902, prkca, LOC116406699, LOC116407745, pdpk1, LOC116410990, LOC101732991, stk38l, LOC105948370, LOC101730772, tp53rk, LOC116406873, LOC100487273, LOC101734907, LOC100498287, LOC116412317, stk24, LOC116406782, LOC116407824,
dmpk, map4k4, LOC116407766, LOC108648814, pask, ikbke, pkn3, LOC101730416, cdk11b, LOC116408603, LOC116410877, ttbk2, prkcz, LOC116407989, LOC101734398, LOC101732266, mast4, LOC108645640, mos, prkd1, pak3, LOC101731388, brsk2, LOC101731396, LOC116411623,
LOC101732914, prkcd, prkcg, LOC101735148, LOC116407842, LOC101731094, kinx, akt2, sbk2, LOC116412229, srpk2, prkch, tlk1, mast2, LOC116407505, LOC101733758, LOC101733987, vrk1, wnk1, LOC101732252, LOC101734323, LOC116412225, LOC101732209, LOC116407520, csnk1e,
dapk2, LOC116412353, myo3b, LOC116410974, LOC101735006, atr, prkci, pim3, csnk1g3, LOC116411987, chek1, cilk1, mink1, LOC116412410, cdc42bpb, LOC116408267, XB5772073, prkaa1, ttbk1, wnk4, LOC101731435, rps6kb1, LOC101735014, LOC100493584, LOC101732692,
LOC105945763, LOC116407669, ulk1, bsk146, cdc7, LOC116411063, XB5900382, stk25, srpk1, LOC101730406, LOC116407994, lats1, LOC108645342, LOC101733213, akt1, LOC116407843, pskh1, riok1, LOC108648262, hunk, dclk2, tnik, alpk1, cdc42bpa, LOC116412446,
prkdc, LOC105947819, taok3, mast3, prkaa2, ern2, hipk1, LOC116407826, LOC105946627, LOC101731553, LOC100494592, taok2, LOC100490294, LOC101734050, csnk1a1, stk33, prkcq, ern1, smg1, LOC101732451, plk3, stkld1, dclk3, LOC101732362, sgk1,
dclk1, pak1, LOC105945216, LOC116408057, LOC116411985, taok1, hipk3, LOC116408602, csnk2a1, lats2, LOC100492960, stk3, csnk1g2, LOC105947923, pak4, LOC101734329, mak, LOC116412044, LOC116406451, LOC101733517, pbk, LOC108648893, LOC100488761, stk16, riok3,
hipk2, LOC101734839, sbk1, stk17a, stk39, stk35, LOC116406942, LOC108645367, LOC100485686, LOC101733770, LOC100488597, nlk, sbk1l2, nek9, LOC116408269, LOC116412350, LOC116411986, pim1, ulk2, LOC116407815, limk1, limk2, brsk1, LOC101730287, LOC101735024,
prkcb, mark1, vrk2, stk38, LOC101732325, myo3a, LOC116407962, snrk, LOC101733298, oxsr1, nrk, LOC101732819, sgk2, LOC108647598, chek2, dapk3, LOC101735020, nek10, LOC116412457, LOC101730649, LOC116410995, LOC116406960, LOC105946896, wnk3, LOC105946630,
LOC101731023, LOC108645636, LOC116408600, prp4k, LOC101731784, LOC101733833, LOC116412465, LOC116408059, LOC101730448, dapk1, pkn1, stk26, rps6ka4, sgk3, pak2, LOC108645541, pik3r4, wnk2, tbk1, mtor, mapk12 (provisional), ulk3, nek8, mast1, pak6,
LOC116407820

Genes annotated directly: enables, IEA (185):
LOC116411095 tnk2 nek5 mark2 nek2l LOC116412366 abr eif2ak3 nek11 nek2 XB991286 LOC116411778 stk35l bub1 braf grk4 LOC116408769 rps6ka3 LOC100493728 srpk3 tlk2 tnni3k atm LOC101731335 LOC116407841
lrrk2 LOC116408342 nek3 aak1 LOC100486125 LOC116407823 LOC101733271 XB5892783 nim1k map3k7 LOC116410987 mknk2 nuak2 tnk2l LOC108645754 tgfbr2l ripk4 speg map4k1 LOC116409461 mapkapk3 LOC116406875 mapkapk5 stk32c ksr2
LOC116406755 nek1 LOC100485259 LOC108645756 pik3cg pik3ca cask pikfyve LOC116408446 LOC116411471 pak5 grk1 cdc42bpg LOC116408458 LOC116406583 LOC100498055 pkn1l riok2 rps6ka1 LOC116410945 LOC116407783 LOC101731840 rps6kc1 prkar1b pkr2
LOC116408593 LOC116408301 LOC116407080 prkcdl.2 lrrk1 ripk2 irak4 aatk LOC116412351 gak prkcdl.4 rps6ka4l sik1 bcr grk7 LOC101732123 eif2ak4 homer2 rps6ka2 LOC108647346 alpk2 grk3 stk36 sik3 LOC116408777
prkaca grk5 mknk1 pkn2l.8 LOC116407784 ksr1 LOC116407785 lmtk3 LOC116410464 rock2 map3k14 mark3 prkcdl.5 eef2k csnk2a2 trpm7 stk32b nek4 LOC105945837 prkcdl.6 LOC101734962 prkx LOC116410913 slk prkg2
mapk7 mapkapk2 LOC116408346 obscn grk6 ttn rps6ka6 LOC101734328 sik2 ripk1 pkn2l.5 camk2a prkacb whr1 trpm6 LOC101732489 aurka LOC116407499 LOC100485970 map4k3 map2k7 stk40 pkn2l.6 bmp2k cit
LOC100497344 LOC101730833 LOC100486333 cdk1 csnk1d pdik1l LOC116408447 pkn2l.2 alpk3 pkmyt1 nuak1 rock1 mapk10 LOC108648321 LOC116406961 dcaf1 LOC116407054 LOC116411057 eif2ak1 LOC116408779 trio map4k5 LOC116408588 taf1 LOC101733853
mapk8 prkg1 rskr mark4 LOC116407506 lmtk2 raf1 haspin araf rps6ka5

Genes annotated directly: enables, IEA; ISS (4):
mastl, aurkb, stk4, stk10

Genes annotated directly: enables, IBA (167):
cdk10, cdkl1, cdkl2, cdkl4, chn2, chuk, clk1, clk2, clk3, dyrk1a.2, dyrk2, dyrk3, fam20c, fjx1, gsk3a, htatip2, ikbkb, LOC100144966, LOC100485739, LOC100485792, LOC100486831, LOC100488890, LOC100489050, LOC100490567, LOC100493742,
LOC100493985, LOC100494858, LOC100495736, LOC100495971, LOC100496269, LOC100497432, LOC100497498, LOC101730221, LOC101730247, LOC101730936, LOC101731405, LOC101731454, LOC101731974, LOC101732101, LOC101732166, LOC101732328, LOC101732794, LOC101733330, LOC101733468, LOC101733778, LOC101734217, LOC101734218, LOC101734382, LOC101734648, LOC101734765,
LOC101734833, LOC101735228, LOC105946713, LOC105947043, LOC105947584, LOC105948124, LOC105948304, LOC105948306, LOC105948372, LOC108645249, LOC108645269, LOC108645372, LOC108645398, LOC108645634, LOC108645673, LOC108646241, LOC108648112, LOC108648246, LOC108648813, LOC116406499, LOC116406538, LOC116406540, LOC116406651, LOC116406784, LOC116406786,
LOC116406835, LOC116406874, LOC116406964, LOC116406965, LOC116406966, LOC116406967, LOC116406968, LOC116406969, LOC116406970, LOC116406971, LOC116406972, LOC116406975, LOC116407512, LOC116407608, LOC116407698, LOC116407819, LOC116407822, LOC116407930, LOC116407991, LOC116407992, LOC116408021, LOC116408051, LOC116408223, LOC116408357, LOC116408587,
LOC116408592, LOC116409467, LOC116409475, LOC116409704, LOC116410327, LOC116410375, LOC116410376, LOC116410377, LOC116410387, LOC116410493, LOC116410522, LOC116410523, LOC116410537, LOC116410878, LOC116410894, LOC116410899, LOC116410929, LOC116410947, LOC116410949, LOC116410952, LOC116410955, LOC116410958, LOC116410975, LOC116410991, LOC116410992,
LOC116411572, LOC116411592, LOC116411656, LOC116411657, LOC116411660, LOC116411710, LOC116411774, LOC116411776, LOC116411993, LOC116411996, LOC116412033, LOC116412098, LOC116412228, LOC116412251, LOC116412310, LOC116412384, LOC116412413, LOC116412420, map3k1, map3k12, map3k13, mapk1, mapk11, mapk12, mapk13,
mapk14, mapk15, mapk4, mapk6, mok, nek6, nek7, nrbp2, plk2, prkcql.11, prkd3, pskh2, sbk1l, sbk3, tesk1, tesk2, ttk

Shown not to apply (2):
- mlkl (mixed lineage kinase domain-like): enables, IBA
- nrbp1 (nuclear receptor binding protein 1): enables, IBA

Further genes annotated to more specific terms (71):
pdk1, phkg2, camkv, camkk2, camkk1, tgfbr3, cdk19, mylk, srgap3, camk4, bmpr1b, cdkl5, camk1g, amhr2, cdk13, camk2d, pdk4, crnkl1, cdk6, ripk3l.2, camk2b, gsk3b, acvr2a, map3k20, map3k15,
cdk5, pnck, eif2ak2, mylk3, stk32a, map3k8, cdk8, phkg1, camk1, mylk2, acvr2b, map3k4, LOC100490663, cdk2, cdk17, camk1d, acvr1b, cdk18, ripk3l, tgfbr2, pdk3, tgfbr1, cdk4, acvrl1, ripk3,
acvr1c, cdk16, bmpr1a, mylk4, LOC108647353, acvr1, cdk7, map3k9, cdk12, camkvl, LOC100496389, bmpr2, calm1, map3k10, map3k5, cdk15, camk2g, bckdk, LOC100497374, LOC105948302, cdk14

Identifier: GO:0004674
Parent terms: is a protein kinase activity
Child terms with annotated genes: transmembrane receptor protein serine/threonine kinase activity (14); 3-phosphoinositide-dependent protein kinase activity (1); DNA-dependent protein kinase activity (1); AMP-activated protein kinase activity (2); calcium/calmodulin-dependent protein kinase activity (23); myosin light chain kinase activity (4); cyclic nucleotide-dependent protein kinase activity (12); cyclin-dependent protein serine/threonine kinase activity (23); eukaryotic translation initiation factor 2alpha kinase activity (5); diacylglycerol-dependent serine/threonine kinase activity (14); G protein-coupled receptor kinase activity (10); MAP kinase activity (15); MAP kinase kinase kinase activity (22); ribosomal protein S6 kinase activity (5); pyruvate dehydrogenase (acetyl-transferring) kinase activity (4); MAP kinase kinase kinase kinase activity (3); RNA polymerase II CTD heptapeptide repeat kinase activity (9); IkappaB kinase activity (2); calcium-dependent protein serine/threonine kinase activity (3); histone H3S10 kinase activity (1); histone H3T6 kinase activity (1); [hydroxymethylglutaryl-CoA reductase (NADPH)] kinase activity (2); tau-protein kinase activity (18); histone H3T3 kinase activity (1); Rho-dependent protein serine/threonine kinase activity (2); histone H2AT120 kinase activity (1)
